ETK-1
Homo sapiens, Harmonizome dataset Sanger Dependency Map Cancer Cell Line Proteomics

Link: https://cellmodelpassports.sanger.ac.uk/passports/SIDM00276
Set type: cell line
Association: gene-cell line associations by differential expression of genes across cell lines
Measurement: protein expression by mass spectrometry

Higher abundance (97):
- HMGA1 (high mobility group AT-hook 1)
- POR (cytochrome p450 oxidoreductase)
- CLTC (clathrin heavy chain)
- HTATIP2 (HIV-1 Tat interactive protein 2)
- ALDH3A2 (aldehyde dehydrogenase 3 family member A2)
- TJP1 (tight junction protein 1)
- TXNRD1 (thioredoxin reductase 1)
- CSNK1A1 (casein kinase 1 alpha 1)
- TACC3 (transforming acidic coiled-coil containing protein 3)
- ALAS1 (5'-aminolevulinate synthase 1)
- PRPF38B (pre-mRNA processing factor 38B)
- EI24 (EI24 autophagy associated transmembrane protein)
- DPAGT1 (dolichyl-phosphate N-acetylglucosaminephosphotransferase 1)
- RGS19 (regulator of G protein signaling 19)
- QTRT1 (queuine tRNA-ribosyltransferase catalytic subunit 1)
- ACER2 (alkaline ceramidase 2)
- SRXN1 (sulfiredoxin 1)
- ERCC4 (ERCC excision repair 4, endonuclease catalytic subunit)
- FAM186A (family with sequence similarity 186 member A)
- SLC52A2 (solute carrier family 52 member 2)
- EBP (EBP cholestenol delta-isomerase)
- STARD3NL (STARD3 N-terminal like)
- F3 (coagulation factor III, tissue factor)
- SIDT1 (SID1 transmembrane family member 1)
- MPDU1 (mannose-P-dolichol utilization defect 1)
- SCD (stearoyl-CoA desaturase)
- EEF1G (eukaryotic translation elongation factor 1 gamma)
- SLC34A2 (solute carrier family 34 member 2)
- ESYT2 (extended synaptotagmin 2)
- LARP1B (La ribonucleoprotein 1B)
- CYP4F11 (cytochrome P450 family 4 subfamily F member 11)
- ABCC1 (ATP binding cassette subfamily C member 1 (ABCC1 blood group))
- PTPRE (protein tyrosine phosphatase receptor type E)
- TMEM41B (transmembrane protein 41B)
- RAB10 (RAB10, member RAS oncogene family)
- PICALM (phosphatidylinositol binding clathrin assembly protein)
- RP2 (RP2 activator of ARL3 GTPase)
- SLBP (stem-loop histone mRNA binding protein)
- ALDH1A1 (aldehyde dehydrogenase 1 family member A1)
- OGFOD3 (2-oxoglutarate and iron dependent oxygenase domain containing 3)
- NELFCD (negative elongation factor complex member C/D)
- MSL1 (MSL complex subunit 1)
- TMCO1 (transmembrane and coiled-coil domains 1)
- ZDHHC13 (zDHHC palmitoyltransferase 13)
- SIPA1 (signal-induced proliferation-associated 1)
- MAD2L2 (mitotic arrest deficient 2 like 2)
- PGRMC2 (progesterone receptor membrane component 2)
- RAF1 (Raf-1 proto-oncogene, serine/threonine kinase)
- H1-1 (H1.1 linker histone, cluster member)
- VN1R110P (vomeronasal 1 receptor 110 pseudogene)
- MGST1 (microsomal glutathione S-transferase 1)
- FAM3C (FAM3 metabolism regulating signaling molecule C)
- SLC6A16 (solute carrier family 6 member 16)
- ICMT (isoprenylcysteine carboxyl methyltransferase)
- TP53I3 (tumor protein p53 inducible protein 3)
- GCLM (glutamate-cysteine ligase modifier subunit)
- INF2 (inverted formin 2)
- ARL6IP1 (ARL6 interacting reticulophagy regulator 1)
- LETM1 (leucine zipper and EF-hand containing transmembrane protein 1)
- SPCS3 (signal peptidase complex subunit 3)
- TIAL1 (TIA1 cytotoxic granule associated RNA binding protein like 1)
- ASPA (aspartoacylase)
- TACC1 (transforming acidic coiled-coil containing protein 1)
- THUMPD3 (THUMP domain 3 tRNA guanosine methyltransferase)
- ATL3 (atlastin GTPase 3)
- SLC75A1 (solute carrier family 75 member 1)
- CHP1 (calcineurin like EF-hand protein 1)
- SFT2D2 (SFT2 domain containing 2)
- TMEM33 (transmembrane protein 33)
- UFL1 (UFM1 specific ligase 1)
- MAP3K20 (mitogen-activated protein kinase kinase kinase 20)
- SLC44A2 (solute carrier family 44 member 2 (CTL2 blood group))
- BAIAP2 (BAR/IMD domain containing adaptor protein 2)
- SRC (SRC proto-oncogene, non-receptor tyrosine kinase)
- TM9SF2 (transmembrane 9 superfamily member 2)
- CDS1 (CDP-diacylglycerol synthase 1)
- G6PD (glucose-6-phosphate dehydrogenase)
- TRIM16 (tripartite motif containing 16)
- MYO1B (myosin IB)
- HMGN3 (high mobility group nucleosomal binding domain 3)
- B4GALT5 (beta-1,4-galactosyltransferase 5)
- ELOVL1 (ELOVL fatty acid elongase 1)
- HYDIN (HYDIN axonemal central pair apparatus protein)
- PI4K2B (phosphatidylinositol 4-kinase type 2 beta)
- ZNF248 (zinc finger protein 248)
- MYO6 (myosin VI)
- SMCHD1 (structural maintenance of chromosomes flexible hinge domain containing 1)
- VMA21 (vacuolar ATPase assembly factor VMA21)
- NELFB (negative elongation factor complex member B)
- BRAT1 (BRCA1 associated ATM activator 1)
- BCL7B (BAF chromatin remodeling complex subunit BCL7B)
- OSBPL9 (oxysterol binding protein like 9)
- GPRC5A (G protein-coupled receptor class C group 5 member A)
- ME1 (malic enzyme 1)
- TEX2 (testis expressed 2)
- APLP2 (amyloid beta precursor like protein 2)
- DHRS7 (dehydrogenase/reductase 7)

Lower abundance (98):
- RPP40 (ribonuclease P/MRP subunit p40)
- NEMF (nuclear export mediator factor)
- MAOA (monoamine oxidase A)
- CELF2 (CUGBP Elav-like family member 2)
- TUB (TUB bipartite transcription factor)
- OSGEP (O-sialoglycoprotein endopeptidase)
- ARHGEF7 (Rho guanine nucleotide exchange factor 7)
- HAUS6 (HAUS augmin like complex subunit 6)
- NT5DC2 (5'-nucleotidase domain containing 2)
- TRMT61A (tRNA methyltransferase 61A)
- COX5A (cytochrome c oxidase subunit 5A)
- CALCOCO2 (calcium binding and coiled-coil domain 2)
- GAN (gigaxonin)
- NDUFS6 (NADH:ubiquinone oxidoreductase subunit S6)
- KLC4 (kinesin light chain 4)
- NUDT9 (nudix hydrolase 9)
- BCL7A (BAF chromatin remodeling complex subunit BCL7A)
- NDUFA2 (NADH:ubiquinone oxidoreductase subunit A2)
- ETFA (electron transfer flavoprotein subunit alpha)
- AAGAB (alpha and gamma adaptin binding protein)
- ARFGEF1 (ARF guanine nucleotide exchange factor 1)
- OSBPL11 (oxysterol binding protein like 11)
- CDK4 (cyclin dependent kinase 4)
- LOC102724978
- UBL7 (ubiquitin like 7)
- LOC105374084
- PEX5L (peroxisomal biogenesis factor 5 like)
- NDUFB8 (NADH:ubiquinone oxidoreductase subunit B8)
- CBLB (Cbl proto-oncogene B)
- NUP210 (nucleoporin 210)
- CCDC93 (CCC complex scaffolding subunit CCDC93)
- LOC105377427
- FAM114A2 (family with sequence similarity 114 member A2)
- EIF1B (eukaryotic translation initiation factor 1B)
- C5orf24 (chromosome 5 open reading frame 24)
- USP21 (ubiquitin specific peptidase 21)
- UXT (ubiquitously expressed prefoldin like chaperone)
- ARHGAP35 (Rho GTPase activating protein 35)
- PPP1R21 (protein phosphatase 1 regulatory subunit 21)
- ALPG (alkaline phosphatase, germ cell)
- SMARCD3 (SWI/SNF related BAF chromatin remodeling complex subunit D3)
- RNY3P2 (RNY3 pseudogene 2)
- UBXN6 (UBX domain protein 6)
- RWDD1 (RWD domain containing 1)
- POSTN (periostin)
- SPOUT1 (SPOUT domain containing methyltransferase 1)
- VPS16 (VPS16 core subunit of CORVET and HOPS complexes)
- FAM193B (family with sequence similarity 193 member B)
- DYNLL1P7 (dynein light chain LC8-type 1 pseudogene 7)
- SGTB (small glutamine rich tetratricopeptide repeat co-chaperone beta)
- TRIP12 (thyroid hormone receptor interactor 12)
- ATF2 (activating transcription factor 2)
- USP16 (ubiquitin specific peptidase 16)
- NSRP1 (nuclear speckle splicing regulatory protein 1)
- TBC1D5 (TBC1 domain family member 5)
- IL1RAP (interleukin 1 receptor accessory protein)
- CETN2 (centrin 2)
- IKBKG (inhibitor of nuclear factor kappa B kinase regulatory subunit gamma)
- CCDC7 (coiled-coil domain containing 7)
- POU6F2 (POU class 6 homeobox 2)
- KIF15 (kinesin family member 15)
- HSPB1 (heat shock protein family B (small) member 1)
- UTP23 (UTP23 small subunit processome component)
- COX5B (cytochrome c oxidase subunit 5B)
- HOXA10 (homeobox A10)
- ZWILCH (zwilch kinetochore protein)
- CHD6 (chromodomain helicase DNA binding protein 6)
- TLE3 (TLE family member 3, transcriptional corepressor)
- ZMYM4 (zinc finger MYM-type containing 4)
- DNAJC17 (DnaJ heat shock protein family (Hsp40) member C17)
- THTPA (thiamine triphosphatase)
- MPPE1 (metallophosphoesterase 1)
- NDUFA7 (NADH:ubiquinone oxidoreductase subunit A7)
- OR52N2 (olfactory receptor family 52 subfamily N member 2)
- XRCC4 (X-ray repair cross complementing 4)
- NUDCD3 (NudC domain containing 3)
- SEC24A (SEC24 homolog A, COPII component)
- A2M (alpha-2-macroglobulin)
- DSN1 (DSN1 component of MIS12 kinetochore complex)
- AS3MT (arsenite methyltransferase)
- ABCC4 (ATP binding cassette subfamily C member 4 (PEL blood group))
- SDAD1 (SDA1 domain containing 1)
- DENND10 (DENN domain containing 10)
- RNA5SP422 (RNA, 5S ribosomal pseudogene 422)
- PPP1R9B (protein phosphatase 1 regulatory subunit 9B)
- ABCD1 (ATP binding cassette subfamily D member 1)
- LOC440792
- FCHO2 (FCH and mu domain containing endocytic adaptor 2)
- SYK (spleen associated tyrosine kinase)
- MTERF4 (mitochondrial transcription termination factor 4)
- CHMP4C (charged multivesicular body protein 4C)
- TAOK2 (TAO kinase 2)
- CFDP1 (chromatin remodeling protein CFDP1)
- PYCR1 (pyrroline-5-carboxylate reductase 1)
- HAUS1 (HAUS augmin like complex subunit 1)
- PEX26 (peroxisomal biogenesis factor 26)
- ADO (2-aminoethanethiol dioxygenase)
- GABPA (GA binding protein transcription factor subunit alpha)
